CLDN9 (Homo sapiens): relations recorded in curated interaction databases

CLDN9 interacts with ADIPOQ (IntAct/BioGRID) [PMID 32296183]; AMIGO1 (IntAct) [PMID 32296183]; AOC3 (IntAct/BioGRID) [PMID 32296183]; BNIP3 (IntAct/BioGRID) [PMID 32296183]; C4orf3 (IntAct/BioGRID) [PMID 32296183]; CYB561 (IntAct/BioGRID) [PMID 32296183]; EMP1 (IntAct/BioGRID) [PMID 32296183]; ERMP1 (IntAct/BioGRID) [PMID 32296183]; EXTL1 (IntAct/BioGRID) [PMID 32296183]; GRM2 (IntAct/BioGRID) [PMID 32296183]; IGFBP5 (IntAct/BioGRID) [PMID 32296183]; LPAR3 (IntAct/BioGRID) [PMID 32296183]; MAL (IntAct/BioGRID) [PMID 32296183]; MALL (IntAct/BioGRID) [PMID 32296183]; PLPP6 (IntAct/BioGRID) [PMID 32296183]; PLPPR2 (IntAct) [PMID 32296183]; RPRM (IntAct/BioGRID) [PMID 32296183]; STX8 (IntAct/BioGRID) [PMID 32296183]; VSTM1 (IntAct/BioGRID) [PMID 32296183].